Organism: Homo sapiens
Source: Enrichr library DisGeNET
Set type: genes associated with a disease
Resource: https://www.disgenet.org

Genes (22):
- TSC1 (TSC complex subunit 1)
- CCN4 (cellular communication network factor 4)
- SLC12A3 (solute carrier family 12 member 3)
- GFAP (glial fibrillary acidic protein)
- KRAS (KRas proto-oncogene, GTPase)
- AKT1 (AKT serine/threonine kinase 1)
- PIK3CA (phosphatidylinositol-4,5-bisphosphate 3-kinase catalytic subunit alpha)
- TSC2 (TSC complex subunit 2)
- PIK3CG (phosphatidylinositol-4,5-bisphosphate 3-kinase catalytic subunit gamma)
- WNT1 (Wnt family member 1)
- AKT3 (AKT serine/threonine kinase 3)
- MTOR (mechanistic target of rapamycin kinase)
- TESC (tescalcin)
- PIK3CB (phosphatidylinositol-4,5-bisphosphate 3-kinase catalytic subunit beta)
- MYC (MYC proto-oncogene, bHLH transcription factor)
- CCND1 (cyclin D1)
- PTEN (phosphatase and tensin homolog)
- HRAS (HRas proto-oncogene, GTPase)
- PIK3CD (phosphatidylinositol-4,5-bisphosphate 3-kinase catalytic subunit delta)
- NRAS (NRAS proto-oncogene, GTPase)
- DEPDC5 (DEP domain containing 5, GATOR1 subcomplex subunit)
- MAP2 (microtubule associated protein 2)

Gene set: Hemimegalencephaly
